# retinitis pigmentosa 91

Organism: Xenopus laevis
Source: Alliance of Genome Resources disease annotations
Evidence codes: IEA electronic annotation

A retinitis pigmentosa characterized by night blindness and constriction of visual fields, with bone-spicule pigmentation, attenuation of retinal vessels, and optic disc pallor on funduscopy that has material basis in heterozygous mutation in the IMPG1 gene on chromosome 6q14.

Associated genes (3):
- abca4.L (ATP binding cassette subfamily A member 4 L homeolog): implicated via orthology, IEA based on ABCA4 (Hsa)
- impg1.S (interphotoreceptor matrix proteoglycan 1 S homeolog): implicated via orthology, IEA based on IMPG1 (Hsa)
- impg1.L (interphotoreceptor matrix proteoglycan 1 L homeolog): implicated via orthology, IEA based on IMPG1 (Hsa)

Identifier: DOID:0061106
Synonyms: BCAMD; benign concentric annular macular dystrophy; bull's eye maculopathy; Concentric Annular Macular Dystrophy; MCDCA; RP91
Parent terms: is a autosomal dominant disease; is a retinitis pigmentosa; is a macular degeneration
